# determination of left/right symmetry

Organism: Danio rerio
Source: Gene Ontology annotations
Aspect: biological process
Evidence codes: IBA biological aspect of ancestor; IDA direct assay; IEA electronic annotation; IGI genetic interaction; IMP mutant phenotype; ISS sequence or structural similarity

The establishment of an organism's body plan or part of an organism with respect to the left and right halves. The pattern can either be symmetric, such that the halves are mirror images, or asymmetric where the pattern deviates from this symmetry.

Genes annotated directly (80):
- acvr1l (activin A receptor, type 1 like): acts upstream of or within, IMP PMID:9334285
- ahi1 (Abelson helper integration site 1): acts upstream of or within, IMP PMID:21959375
- arhgef11 (Rho guanine nucleotide exchange factor 11): acts upstream of or within, IMP PMID:17267448
- arl6 (ARF like GTPase 6): acts upstream of or within, IGI with ZFIN:ZDB-MRPHLNO-060209-3, ZFIN:ZDB-MRPHLNO-081027-3 PMID:18381349; IGI with ZFIN:ZDB-MRPHLNO-081027-1, ZFIN:ZDB-MRPHLNO-081027-3 PMID:18381349; IMP PMID:18381349 | involved in, IMP PMID:18381349
- axin1 (axin 1): acts upstream of or within, IMP PMID:17678853
- bbs2 (Bardet-Biedl syndrome 2): acts upstream of or within, IGI with ZFIN:ZDB-MRPHLNO-060209-3, ZFIN:ZDB-MRPHLNO-060209-5 PMID:18381349; IGI with ZFIN:ZDB-MRPHLNO-060209-3, ZFIN:ZDB-MRPHLNO-060519-1 PMID:18381349; IGI with ZFIN:ZDB-MRPHLNO-060209-3, ZFIN:ZDB-MRPHLNO-081027-1 PMID:18381349; IGI with ZFIN:ZDB-MRPHLNO-060209-3, ZFIN:ZDB-MRPHLNO-081027-3 PMID:18381349
- bbs4 (Bardet-Biedl syndrome 4): acts upstream of or within, IGI with ZFIN:ZDB-MRPHLNO-060209-3, ZFIN:ZDB-MRPHLNO-060519-1 PMID:18381349; IGI with ZFIN:ZDB-MRPHLNO-060519-1, ZFIN:ZDB-MRPHLNO-081027-1 PMID:18381349
- bmpr2a (bone morphogenetic protein receptor type 2a): acts upstream of or within, IGI with ZFIN:ZDB-MRPHLNO-080722-6, ZFIN:ZDB-MRPHLNO-080722-8 PMID:18222420; IMP PMID:18222420; IMP PMID:20549745
- ccdc32 (coiled-coil domain containing 32): acts upstream of or within, IMP PMID:32307552
- ccdc39 (coiled-coil domain 39 molecular ruler complex subunit): acts upstream of or within, IMP PMID:21131972
- ccdc40 (coiled-coil domain 40 molecular ruler complex subunit): acts upstream of or within, IMP PMID:17576052; IMP PMID:21131974; IMP PMID:9334285
- cep20 (centrosomal protein 20): acts upstream of or within, IMP PMID:30475641
- cfap298 (cilia and flagella associated protein 298): acts upstream of or within, IMP PMID:17576052; IMP PMID:33795825
- cfap53 (cilia and flagella associated protein 53): acts upstream of or within, IMP PMID:26538025
- chd7 (chromodomain helicase DNA binding protein 7): acts upstream of or within, IMP PMID:21901784
- chrd (chordin): acts upstream of or within, IMP PMID:10903181; IMP PMID:9334285
- cirop (ciliated left-right organizer metallopeptidase): acts upstream of or within, IMP PMID:34903892
- cnpy1 (canopy FGF signaling regulator 1): acts upstream of or within, IMP PMID:21628557
- dand5 (DAN domain BMP antagonist family member 5): acts upstream of or within, IMP PMID:15084459; IMP PMID:18985756
- daw1 (dynein assembly factor with WD repeats 1): acts upstream of or within, IMP PMID:20568242 | involved in, IMP PMID:20568242; IBA; IEA
- dld (deltaD): acts upstream of or within, IGI with numbl PMID:16701985; IMP PMID:24930722
- dnaaf1 (dynein axonemal assembly factor 1): acts upstream of or within, IMP PMID:18385425; IMP PMID:18784369; IMP PMID:9334285 | involved in, IBA
- dnaaf11 (dynein axonemal assembly factor 11): acts upstream of or within, IMP PMID:17576052; IMP PMID:18539122; IMP PMID:19395640; IMP PMID:9334285
- dnah10 (dynein axonemal heavy chain 10): acts upstream of or within, IMP PMID:29843777
- dnah7 (dynein, axonemal, heavy chain 7): acts upstream of or within, IMP PMID:24930722
- dnmt1 (DNA methyltransferase 1): acts upstream of or within, IGI with ZFIN:ZDB-MRPHLNO-050809-6, ZFIN:ZDB-MRPHLNO-070615-4 PMID:28882847; IMP PMID:28882847
- dzip1 (DAZ interacting zinc finger protein 1): acts upstream of or within, IMP PMID:9334285
- fgf8a (fibroblast growth factor 8a): acts upstream of or within, IMP PMID:15932752; IGI with ZFIN:ZDB-MRPHLNO-050714-1, ZFIN:ZDB-MRPHLNO-100511-1 PMID:19481538
- fibpb (FGF1 intracellular binding protein b): acts upstream of or within, IGI with ZFIN:ZDB-MRPHLNO-091020-10, ZFIN:ZDB-MRPHLNO-091020-11 PMID:19164561; IMP PMID:19164561
- foxc1a (forkhead box C1a): acts upstream of or within, IGI with ZFIN:ZDB-GENO-220516-2 PMID:33530637; IMP PMID:33530637
- foxc1b (forkhead box C1b): acts upstream of or within, IGI with ZFIN:ZDB-GENO-220516-2 PMID:33530637
- foxh1 (forkhead box H1): acts upstream of or within, IMP PMID:10903181; IMP PMID:9334285
- foxj1a (forkhead box J1a): acts upstream of or within, IMP PMID:19284996; IMP PMID:26327644
- foxj1b (forkhead box J1b): acts upstream of or within, IMP PMID:19284996
- galnt11 (UDP-N-acetyl-alpha-D-galactosamine:polypeptide N-acetylgalactosaminyltransferase 11 (GalNAc-T11)): acts upstream of or within, IMP PMID:29843777
- gpr22a (G protein-coupled receptor 22a): acts upstream of or within, IMP PMID:25335082
- grk5l (G protein-coupled receptor kinase 5 like): acts upstream of or within, IMP PMID:23972986
- hhex (hematopoietically expressed homeobox): involved in, IMP PMID:11477693
- ier2a (immediate early response 2a): acts upstream of or within, IGI with ZFIN:ZDB-MRPHLNO-091020-10, ZFIN:ZDB-MRPHLNO-091020-11 PMID:19164561; IMP PMID:19164561
- ift57 (intraflagellar transport 57 homolog (Chlamydomonas)): acts upstream of or within, IGI with ZFIN:ZDB-MRPHLNO-050506-3, ZFIN:ZDB-MRPHLNO-050830-1 PMID:18056639
- ift70 (intraflagellar transport 70): acts upstream of or within, IMP PMID:17761526
- ift88 (intraflagellar transport 88 homolog): acts upstream of or within, IMP PMID:16216239; IGI with ZFIN:ZDB-GENO-080301-1, ZFIN:ZDB-MRPHLNO-050830-1 PMID:18056639; IGI with ZFIN:ZDB-MRPHLNO-050506-1, ZFIN:ZDB-MRPHLNO-050830-1 PMID:18056639
- ikzf5 (IKAROS family zinc finger 5): acts upstream of or within, IMP PMID:23499657
- ippk (inositol-pentakisphosphate 2-kinase): acts upstream of or within, IMP PMID:15992547; IGI with ZFIN:ZDB-GENO-080301-1, ZFIN:ZDB-MRPHLNO-050830-1 PMID:18056639; IGI with ZFIN:ZDB-MRPHLNO-050506-1, ZFIN:ZDB-MRPHLNO-050830-1 PMID:18056639; IGI with ZFIN:ZDB-MRPHLNO-050506-3, ZFIN:ZDB-MRPHLNO-050830-1 PMID:18056639
- kif7 (kinesin family member 7): acts upstream of or within, IMP PMID:19305393; IMP PMID:32738303
- mcamb (melanoma cell adhesion molecule b): acts upstream of or within, IMP PMID:28589943
- megf8 (multiple EGF-like-domains 8): acts upstream of or within, IMP PMID:19218456
- mib1 (MIB E3 ubiquitin protein ligase 1): acts upstream of or within, IMP PMID:17199043
- mkks (MKKS centrosomal shuttling protein): acts upstream of or within, IMP PMID:16399798; IGI with ZFIN:ZDB-MRPHLNO-060209-3, ZFIN:ZDB-MRPHLNO-060209-5 PMID:18381349; IGI with ZFIN:ZDB-MRPHLNO-060209-5, ZFIN:ZDB-MRPHLNO-081027-1 PMID:18381349
- mmp21 (matrix metallopeptidase 21): acts upstream of or within, IMP PMID:26429889 | involved in, ISS; IEA
- nek8 (NIMA-related kinase 8): involved in, IBA
- nme3 (NME/NM23 nucleoside diphosphate kinase 3): involved in, IMP PMID:30111592
- nog3 (noggin 3): acts upstream of or within, IMP PMID:17395172; IMP PMID:18267096
- notch1a (notch receptor 1a): acts upstream of or within, IMP PMID:17199043
- nphp3 (nephronophthisis 3): involved in, IBA
- numbl (NUMB like endocytic adaptor protein): acts upstream of or within, IDA PMID:16701985
- odad3 (outer dynein arm docking complex subunit 3): acts upstream of or within, IMP PMID:24067530 | involved in, IMP PMID:25192045
- pacrg (PARK2 co-regulated): acts upstream of or within, IMP PMID:29843777
- pierce1 (piercer of microtubule wall 1): involved in, ISS
- pkd2 (polycystic kidney disease 2): acts upstream of or within, IMP PMID:16943304; IMP PMID:17360770; IMP PMID:18417723; IMP PMID:20168298; 3 more | involved in, IEA
- rfx2 (regulatory factor X, 2 (influences HLA class II expression)): acts upstream of or within, IMP PMID:22233545
- rnf115a (ring finger protein 115a): acts upstream of or within, IMP PMID:29843777
- septin6 (septin 6): acts upstream of or within, IMP PMID:24469395
- sesn1 (sestrin 1): acts upstream of or within, IMP PMID:17038485
- setdb2 (SET domain bifurcated histone lysine methyltransferase 2): acts upstream of or within, IMP PMID:20133783
- sgcd (sarcoglycan, delta (dystrophin-associated glycoprotein)): acts upstream of or within, IMP PMID:16650823
- shha (sonic hedgehog signaling molecule a): acts upstream of or within, IDA PMID:9334285
- smad5 (SMAD family member 5): acts upstream of or within, IMP PMID:9334285
- smarcd3b (SWI/SNF related BAF chromatin remodeling complex subunit D3b): acts upstream of or within, IMP PMID:17210915
- sox1a (SRY-box transcription factor 1a): acts upstream of or within, IMP PMID:31373552
- spaw (southpaw): acts upstream of or within, IMP PMID:14576439; IMP PMID:16207761; IMP PMID:17592620; IMP PMID:17678853; 2 more
- ssx2ipa (synovial sarcoma, X breakpoint 2 interacting protein a): acts upstream of or within, IMP PMID:24397932
- stk36 (serine/threonine kinase 36 (fused homolog, Drosophila)): acts upstream of or within, IMP PMID:19305393
- tbxta (T-box transcription factor Ta): acts upstream of or within, IMP PMID:10903181; IMP PMID:11144351; IMP PMID:12571098; IMP PMID:12645931; 2 more
- tctn2 (tectonic family member 2): acts upstream of or within, IMP PMID:29843777
- tdgf1 (teratocarcinoma-derived growth factor 1): acts upstream of or within, IMP PMID:11144351; IMP PMID:11753388; IMP PMID:12571098; IMP PMID:15694307; 1 more | involved in, IBA
- tdp2b (tyrosyl-DNA phosphodiesterase 2b): acts upstream of or within, IMP PMID:18039968 | involved in, IMP PMID:18039968
- tsc1a (TSC complex subunit 1a): acts upstream of or within, IMP PMID:19008302
- wdr18 (WD repeat domain 18): acts upstream of or within, IGI with ZFIN:ZDB-MRPHLNO-101103-2, ZFIN:ZDB-MRPHLNO-110921-1 PMID:21876750; IMP PMID:21876750 | involved in, IMP PMID:21876750
- znf703 (zinc finger protein 703): acts upstream of or within, IMP PMID:26327644

Further genes annotated to more specific terms (120):
adap2, adcy2a, alcama, apc, apela, apex1, apln, aplnra, aplnrb, atoh8, atp2a2a, atp2a2b, atp6ap1b, atp6v0d1, atr, bbs5, bmpr1ab, cald1b, camk2a, camk2g1, carmil3, catip, cc2d1a, cemip2, cenpf,
cep104, cep131, cep162, cep290, cep70, cfap20, cxxc5a, dnah5l, dnah6, dnah9, dnai1.1, dnmt3ba, dnmt3bb.2, ep300b, fgfr2, flna, fn1a, foxk2a, foxk2b, foxn4, gdf3, gle1, gon4lb, gsk3ba, hace1,
hand2, hspb12, invs, kmt2d, llgl1, man1a2, mbd3b, meis1b, mical2b, myo1d, ncln, ndrg4, nipbla, nipblb, nkd1, nkx2-5, nomo, nphp4, nucleolin, odad2, odad4, ofd1, pak1, pdlim7, pitx2,
pkp2, plcb2, poc1b, popdc1, popdc2, ppp2r3a, rad21a, rangrf, rargb, rbm24a, rbm24b, rbp7a, rfx3, rp2, rpgrb, sap30l, scn12aa, skia, smo, smyd4, snx10a, tafazzin, tbx1, tbx20, tbx2b,
tbx5a, tead1a, tead3a, tram1, ttc12, ttc17, ttc36, ttc39c, ttc4, ttc8, ube2ia, ube2ib, ubxn10, vdra, vdrb, vgll4b, wnt11f2, wtip, yap1, zfpm1

Identifier: GO:0007368
Synonyms: determination of left/right asymmetry
Parent terms: is a determination of bilateral symmetry; part of left/right pattern formation
Child terms with annotated genes: determination of left/right asymmetry in lateral mesoderm (16); determination of pancreatic left/right asymmetry (14); determination of left/right asymmetry in nervous system (5); epithelial cilium movement involved in determination of left/right asymmetry (16); determination of heart left/right asymmetry (139); establishment of left/right asymmetry (3); determination of digestive tract left/right asymmetry (10); determination of liver left/right asymmetry (18)
